Organism: Homo sapiens
Source: Alliance of Genome Resources disease annotations
Evidence codes: IAGP association of genotype and phenotype; IEA electronic annotation

Associated genes (3):
- TLR2 (toll like receptor 2): marker via orthology, IEA based on Tlr2 (Rno)
- ZNF365 (zinc finger protein 365): implicated, IAGP
- TLR4 (toll like receptor 4): marker via orthology, IEA based on Tlr4 (Rno)

Disease: uric acid nephrolithiasis
A nephrolithiasis that is characterized by stones composed predominantly uric acid.
Identifier: DOID:580
Synonyms: acute urate nephropathy; urate nephropathy; uric acid nephropathy; uric acid urolithiasis
Parent terms: is a nephrolithiasis
